Organism: Homo sapiens
Source: TargetScanHuman 8.0
Method: default predictions from seed matches in 3' UTRs; a lower score predicts stronger repression

Cumulative weighted context++ score -0.4 or lower (42):
- ANK3 (ankyrin 3)
- ARL3 (ARF like GTPase 3)
- ASPH (aspartate beta-hydroxylase)
- BRINP1 (BMP/retinoic acid inducible neural specific 1)
- CDKN1B (cyclin dependent kinase inhibitor 1B)
- CETN3 (centrin 3)
- CFL2 (cofilin 2)
- DNAJB4 (DnaJ heat shock protein family (Hsp40) member B4)
- DNAJC25 (DnaJ heat shock protein family (Hsp40) member C25)
- DNAJC25-GNG10 (DNAJC25-GNG10 readthrough)
- DRAM1 (DNA damage regulated autophagy modulator 1)
- DSTN (destrin, actin depolymerizing factor)
- DVL1 (dishevelled segment polarity protein 1)
- ECT2 (epithelial cell transforming 2)
- EIF4A1 (eukaryotic translation initiation factor 4A1)
- FRS2 (fibroblast growth factor receptor substrate 2)
- GET1 (guided entry of tail-anchored proteins factor 1)
- GNG10 (G protein subunit gamma 10)
- HSBP1 (heat shock factor binding protein 1)
- IFNGR2 (interferon gamma receptor 2)
- KCTD3 (potassium channel tetramerization domain containing 3)
- KHDRBS2 (KH RNA binding domain containing, signal transduction associated 2)
- LAPTM4A (lysosomal protein transmembrane 4 alpha)
- LPAR1 (lysophosphatidic acid receptor 1)
- MAP4K3 (mitogen-activated protein kinase kinase kinase kinase 3)
- MEDAG (mesenteric estrogen dependent adipogenesis)
- MOSMO (modulator of smoothened)
- MTFR1 (mitochondrial fission regulator 1)
- NOVA1 (NOVA alternative splicing regulator 1)
- PKN2 (protein kinase N2)
- POLI (DNA polymerase iota)
- RELCH (RAB11 binding and LisH domain, coiled-coil and HEAT repeat containing)
- RGL2 (ral guanine nucleotide dissociation stimulator like 2)
- RHOQ (ras homolog family member Q)
- RRAS2 (RAS related 2)
- SBDS (SBDS ribosome maturation factor)
- SIAH1 (siah E3 ubiquitin protein ligase 1)
- TLCD1 (TLC domain containing 1)
- TNFRSF1A (TNF receptor superfamily member 1A)
- TTC22 (tetratricopeptide repeat domain 22)
- YES1 (YES proto-oncogene 1, Src family tyrosine kinase)
- ZNF513 (zinc finger protein 513)

Score from -0.4 to -0.2 (158):
ACADL, ACVR1, ACVR2A, ADRB2, ALCAM, ANLN, APPL2, ARK2N, ATP2A2, ATP2B1, AVPI1, BMP5, BNC2, BOD1, CADM2, CCDC6, CCND1, CCNJ, CDC14A, CDC7, CHIC1, CLTA, CLTC, CNN3, CPEB2,
CRK, CRTC1, CTNNB1, CTNND1, DAPP1, DYNC1H1, DYNC1LI2, E2F7, EEA1, EIF5, ELF2, ENAH, ERLIN1, ESRRA, EVI5, FAM114A1, FAM8A1, FMR1, FNTB, FOSL1, FUBP3, FXR1, GAS2L3, GNG12, GPR137C,
GPR88, GPRIN3, GREM1, GRIA1, H3-3B, HACD2, HAUS3, HDLBP, HERPUD1, HIF1A, HNRNPK, HS3ST5, IDH1, IL1A, ITGA4, ITGB8, JADE1, KBTBD6, KDELR1, KDM6A, KIF5B, KLF9, KLHDC10, KLHL15, KRAS,
LCOR, MARCHF1, MARCKS, METAP1, MFSD2A, MINDY2, MYO1C, NAB1, NCK2, NCKAP1, NECAP1, NEXMIF, NFKBIE, NGRN, NR3C2, NUFIP2, NUP35, OSBPL3, PAM, PCNP, PCNX3, PCYT1A, PDCL, PFKM, PFN4,
PGRMC1, PLA2G4A, PLPP3, PPP2R5E, PRG4, PTPN13, RAB11FIP2, RAB12, RAB18, RABGAP1L, RALGPS2, RDX, RIC3, RRAGA, RUFY2, SACK1D, SAMD8, SH2B3, SH3GL1, SIRT1, SLC23A2, SLC2A1, SLC30A1, SLC38A2, SMAD4,
SNX24, SP3, SPPL3, SPRED1, SPRED2, STAU2, SUCO, TCF24, TFG, TGIF2, THBD, THBS4, TMEM181, TMEM200B, TMEM65, TNFAIP1, TNFRSF12A, TP53INP2, TPM1, TSC22D2, TSEN34, UBP1, UCHL3, VAMP3, VAMP7,
VCAN, VPS52, WASL, WIPF2, YTHDF3, YWHAG, ZFPL1, ZFYVE16

Score weaker than -0.2, or not scored (402):
TAB2, SPAG9, DESI2, RBFOX2, DSTYK, COPG1, PUM1, ENTR1, VEZF1, EHF, GATC, PCDH17, ANKS1B, EGR2, SETD1B, SH3D19, MAP3K11, RICTOR, IL11, ZNF687, ATXN7L1, CCNYL1, ITPKB, ANKRD28, USP31,
AP5M1, RARG, SETBP1, AK4, IGF1R, FOXP2, PIK3C2A, SLC25A53, ARHGEF2, ZNF260, ZNF827, C6orf62, BAZ1A, USP37, DAB1, AFF4, SNX12, RYBP, MGAT4A, HECW2, SNX13, ZFHX3, ARHGAP6, UTRN, GPR107,
HAVCR1, ETV1, PLXNC1, ZNF436, TBL1XR1, CDK19, NCBP1, ARHGAP5, TRIM13, FLJ20373, UBE2W, CIITA, TMEM11, MBTD1, TRAM2, ACVR2B, APC, ABHD15, DCBLD2, PARVA, SLC7A11, KLC2, MTMR9, TGFBR1, SOCS5,
TTBK2, BMPR2, GNPTG, EMB, MYO10, HEATR5A, RABEP2, PABIR1, RUNX1T1, OTUD4, SFMBT1, ADCY9, GRIN2B, PDZD2, MLXIP, AEBP2, JMY, RNF111, NFIA, ZNF644, RAB40C, CHMP3, ASH1L, TAOK1, KMT2A,
PRLR, SLC17A5, WDR41, HHIP, SIX4, ANKRD11, ARID4A, CLOCK, HIC2, SOS1, TBL2, TRIP11, IGF2BP3, ABI2, ACTR1A, SMAD5, RAD23B, BMPR1A, CCDC120, HGS, DRGX, TRIB1, PACS2, PATZ1, MAP4K4,
MIGA1, ZNF217, TMEM115, CHURC1-FNTB, DYRK2, SMIM13, COL4A1, RNF19A, APP, ITPRID2, SCUBE3, SMURF1, COBLL1, ITGA8, XPO1, PPARGC1A, KLHL18, FNDC3B, SUGT1, TMEM63B, TTK, TCF20, TP53INP1, TMTC3, MTF1,
MED13, TASOR2, SLA, MTCH1, ARID5B, PDK3, WNK3, IER3, RAB11FIP1, PLCL1, TET2, HSPA4L, LIMK2, PDCD6IP, CCDC88A, ZNF831, MEIS1, RIC8B, QKI, ZDHHC9, RRBP1, KLHL11, ZMIZ2, APBB2, SHROOM3,
CA5B, FOXO3, SIK2, LRRC32, CELF1, ZBTB37, RPS6KA3, SLC35F1, TMED7, RNF103-CHMP3, KPNA4, BRWD1, TRPS1, ACSL1, SLC6A11, WDR45B, DAG1, ZNF367, BCLAF1, FNBP1L, TM9SF2, PDE12, KBTBD2, CACNA1E, NFASC,
SCAI, RPA1, PIP4P2, ZMYM4, JAKMIP2, ATG16L1, SLC1A3, SLC25A25, YWHAE, ZCCHC9, DNAAF9, UBN2, MAGT1, IRF1, CRTC3, ZNF275, SPPL2A, NUMB, SGK3, BTBD7, TCF4, USP6NL, FIZ1, FANCM, RLIM,
EDEM3, KCNN2, TOR1AIP2, RAP1GAP2, SLK, IQGAP1, ITPK1, PPP1R37, KDM5C, KDELR2, PHLDB1, MLLT1, DIP2A, ALDH1A3, TIMP3, USP54, MYLK, C8orf44-SGK3, SAMD4A, MED13L, SH3GLB1, EGLN1, PIK3CG, FBXO11, SPATS2,
NSD3, KDM5B, NXF1, HDAC2, PDE8A, SMURF2, RBM7, FITM2, CLIC4, CAND1, BCAT1, FCHO2, TOGARAM1, MSI2, QRICH1, NFIB, LPP, MAML1, CDC27, SNX18, DCAF12, GFI1, TLCD2, CLYBL, CARMIL1,
IPO9, RABEP1, ATXN1L, ELL, RAB14, UTY, STXBP5, LAMC1, TRIM9, RNF24, CPEB4, COL24A1, GCNT1, AL021546.6, FYB1, CLEC5A, PPP6R3, RNF38, ZNF579, MRAS, ANTXR2, LINS1, FYCO1, ZFYVE9, MIDEAS,
TOM1L2, TFRC, TLCD4, FAM177A1, C2CD2, ZNF395, INPP5A, NFAT5, RCOR1, CERT1, MGA, RBMS2, POLR3E, DOCK7, GINS2, ETV6, NSD2, AKT3, CMTM4, PRRC2B, ATXN1, RAB11A, TNMD, CAMSAP2, IGDCC4,
SLC12A9, PLD2, SRI, ZNF532, KHDRBS1, CACUL1, ITGA5, GABPA, PPIG, PARP8, DCLK1, CREB1, NLGN3, ANK2, IQGAP3, CANX, PROX1, ARF4, FRK, TMEM33, DDHD1, PTCHD1, ATRN, ATP2B2, RFX3,
POU2F1, NHLH2, CSNK1G3, TRIM23, MAGI1, FLVCR1, RP11-1055B8.7, CEP170, CUL4A, RBPJ, FOXO4, PLEC, TENT5A, SLC39A10, EIF1AX, CTLA4, KCTD12, RAB2A, VCL, ABL2, ZCCHC14, SAMD4B, NR5A2, STIM2, IRF4,
LRRC8A, HMBOX1, CHD2, INO80D, GFPT2, PALM2AKAP2, PURB, NEGR1, PPARD, FN1, ZNF516, CLCC1, SNX2, NFIC, ZNF507, DDX6, PRR14L, CASK, NR3C1, GSE1, FUT9, PHF6, RSF1, SLC36A1, FBXO25,
WWTR1, ERC1

microRNA family: miR-142-3p.2 (seed UAGUGUU)
Members: hsa-miR-142-3p.2 GUAGUGUUUCCUACUUUAUGGA
